Relations of Homo sapiens CRBN in curated interaction databases, through Pathway Commons

CRBN interacts with AGO2 (BioGRID) [PMID 27142104]; AHSA1 (BioGRID) [PMID 33571422]; APC (BioGRID) [PMID 34489457]; APEX1 (BioGRID) [PMID 28986522]; APP (BioGRID) [PMID 31983437, 36375252]; APPL2 (IntAct/BioGRID) [PMID 25814554]; APTX (BioGRID) [PMID 24292625]; ARAF (BioGRID) [PMID 32778845]; ATF1 (BioGRID) [PMID 26990986]; ATP5F1A (BioGRID) [PMID 26990986]; ATP5F1B (BioGRID) [PMID 26990986]; AURKA (BioGRID) [PMID 32989298]; AXIN1 (BioGRID) [PMID 34489457]; BAG2 (BioGRID) [PMID 26990986]; BCL6 (BioGRID) [PMID 30385546]; BCL6B (BioGRID) [PMID 30385546]; BOLA2 (BioGRID) [PMID 26990986]; BOLA2B (BioGRID) [PMID 26990986]; BRAF (BioGRID) [PMID 32778845]; BRCA1 (BioGRID) [PMID 26831064]; BRCC3 (BioGRID) [PMID 24292625]; BSG (BioGRID) [PMID 27294876]; CACNA1C (BioGRID) [PMID 35190817]; CALCA (BioGRID) [PMID 33961781]; CAVIN1 (IntAct/BioGRID) [PMID 28514442, 33961781].
CRBN interacts with CCT5 (BioGRID) [PMID 26990986]; CCT6A (BioGRID) [PMID 26990986]; CCT8 (BioGRID) [PMID 26990986]; CFP (IntAct/BioGRID) [PMID 28514442, 33961781]; CFTR (IntAct) [PMID 31324722]; CLCN1 (BioGRID) [PMID 26021757, 30458989]; CLCN2 (BioGRID) [PMID 32466489]; CLNS1A (BioGRID) [PMID 26990986]; CMBL (BioGRID) [PMID 26990986]; COL26A1 (IntAct) [PMID 32814053]; COMT (BioGRID) [PMID 26990986]; COPS2 (IntAct/DIP/BioGRID) [PMID 24292625, 27029275]; COPS3 (IntAct/DIP/BioGRID) [PMID 19295130, 24292625, 27029275]; COPS4 (IntAct/DIP/BioGRID) [PMID 19295130, 24292625, 27029275]; COPS5 (IntAct/DIP/BioGRID) [PMID 21145461, 24292625, 27029275, 31950832]; COPS6 (IntAct/DIP/BioGRID) [PMID 19295130, 19615732, 21145461, 24292625, 27029275]; COPS7A (IntAct/DIP/BioGRID) [PMID 24292625, 27029275]; COPS7B (BioGRID) [PMID 24292625]; COPS8 (IntAct/DIP/BioGRID) [PMID 24292625, 27029275, 28514442]; CSNK1A1 (IntAct/DIP/BioGRID) [PMID 26131937, 26909574, 26990986, 34489457, 35780831]; CTNNB1 (BioGRID) [PMID 34489457]; CUL1 (BioGRID) [PMID 29370161]; CUL4A (IntAct/DIP/BioGRID) [PMID 16964240, 20223979, 21145461, 23983124, 24292623, 24292625 and 11 more]; CUL4B (IntAct/BioGRID) [PMID 21145461, 24292625, 27142104, 27294876, 28514442, 31973889 and 1 more]; CYLD (BioGRID) [PMID 31067453].
CRBN interacts with CYP19A1 (BioGRID) [PMID 32219443]; DDA1 (BioGRID) [PMID 24292625]; DDB1 (IntAct/DIP/BioGRID) [PMID 16964240, 20223979, 23983124, 24292623, 24292625, 25108355 and 17 more]; DDX5 (BioGRID) [PMID 26990986]; DNAJA1 (BioGRID) [PMID 33972400]; DNAJB12 (BioGRID) [PMID 24292625]; DPPA4 (BioGRID) [PMID 26687479]; EGR1 (BioGRID) [PMID 30385546]; EGR4 (BioGRID) [PMID 30385546]; EIF3I (BioGRID) [PMID 34978798]; ELF5 (BioGRID) [PMID 33470442]; FAM83G (BioGRID) [PMID 24292625]; FBXO7 (BioGRID) [PMID 29370161, 30026574]; FUS (BioGRID) [PMID 26990986]; GLMN (IntAct/BioGRID) [PMID 28514442]; GLUD1 (BioGRID) [PMID 26990986]; GLUD2 (BioGRID) [PMID 26990986]; GLUL (BioGRID) [PMID 26990986, 28320958]; GPS1 (IntAct/DIP/BioGRID) [PMID 24292625, 27029275]; GRB2 (IntAct/BioGRID) [PMID 25814554]; GSK3B (BioGRID) [PMID 34489457]; GSPT1 (BioGRID) [PMID 27338790]; GTF2F2 (IntAct) [PMID 20195357]; GZF1 (BioGRID) [PMID 30385546]; HDAC6 (BioGRID) [PMID 33532735].
CRBN interacts with HDLBP (BioGRID) [PMID 36244648]; HIC1 (BioGRID) [PMID 30385546]; HIC2 (BioGRID) [PMID 30385546]; HMGB2 (BioGRID) [PMID 33470442]; HNRNPA2B1 (BioGRID) [PMID 26990986]; HNRNPAB (BioGRID) [PMID 26990986]; HNRNPC (BioGRID) [PMID 26990986]; HNRNPCL1 (BioGRID) [PMID 26990986]; HNRNPK (BioGRID) [PMID 26990986, 33470442]; HNRNPL (BioGRID) [PMID 26990986]; HNRNPM (BioGRID) [PMID 26990986]; HNRNPU (BioGRID) [PMID 26990986]; HSP90AA1 (BioGRID) [PMID 26990986, 33571422]; HSP90AB1 (BioGRID) [PMID 26990986]; HSPA2 (BioGRID) [PMID 33972400]; IKZF1 (IntAct/DIP/BioGRID) [PMID 24292623, 24292625, 24328678, 26183205, 26990986, 27329811 and 8 more]; IKZF3 (IntAct/DIP/BioGRID) [PMID 24292623, 24292625, 24328678, 26990986, 27294876, 30042095]; ILF2 (BioGRID) [PMID 33009960]; IMPDH2 (BioGRID) [PMID 26990986]; IVNS1ABP (BioGRID) [PMID 26990986]; JUN (BioGRID) [PMID 29748389, 30458989]; KCNMA1 (BioGRID) [PMID 29370161]; KDM1A (IntAct/BioGRID) [PMID 23455924]; KHDRBS2 (IntAct/BioGRID) [PMID 28514442, 33961781]; KIAA1549 (BioGRID) [PMID 32778845].
CRBN interacts with KIF11 (BioGRID) [PMID 26990986]; KLF11 (IntAct) [PMID 32814053]; KPNB1 (BioGRID) [PMID 32132601]; KRBA2 (BioGRID) [PMID 26990986]; LAT (BioGRID) [PMID 33571422]; LIG3 (BioGRID) [PMID 24292625]; LIG4 (BioGRID) [PMID 24292625]; LUC7L2 (BioGRID) [PMID 26990986]; MAP3K7 (BioGRID) [PMID 27468689]; MAPT (IntAct) [PMID 35063084]; MATR3 (BioGRID) [PMID 26990986]; MEIS2 (BioGRID) [PMID 25043012, 30458989]; MISP (IntAct/BioGRID) [PMID 32296183]; NANOG (BioGRID) [PMID 26687479]; NEDD8 (IntAct/DIP) [PMID 27029275]; NR4A1 (BioGRID) [PMID 33087562]; NUDCD1 (IntAct) [PMID 29021621]; OSR1 (BioGRID) [PMID 30385546]; OSR2 (BioGRID) [PMID 30385546]; PAK5 (IntAct/BioGRID) [PMID 25416956, 31515488]; PCGF1 (BioGRID) [PMID 26687479]; PDIA6 (BioGRID) [PMID 26990986]; PDK1 (BioGRID) [PMID 28514442, 33961781]; PIH1D1 (BioGRID) [PMID 26990986]; PIK3R3 (IntAct/BioGRID) [PMID 25814554].
CRBN interacts with PLEKHA4 (BioGRID) [PMID 31091453]; PLK1 (BioGRID) [PMID 32728610]; POLB (BioGRID) [PMID 24292625]; POU5F1 (BioGRID) [PMID 26687479]; PRKAA1 (BioGRID) [PMID 21232561, 34073624]; PRKAG1 (BioGRID) [PMID 32333926]; PRKN (BioGRID) [PMID 35256949]; PRPS1 (BioGRID) [PMID 26990986]; PRPS2 (BioGRID) [PMID 26990986]; PSMA2 (BioGRID) [PMID 23026050]; PSMB4 (BioGRID) [PMID 23026050]; PUF60 (BioGRID) [PMID 26990986]; RABGEF1 (BioGRID) [PMID 27601648]; RAF1 (BioGRID) [PMID 32778845, 36244648]; RBM39 (BioGRID) [PMID 26990986]; RBMX (BioGRID) [PMID 26990986]; RBMXL1 (BioGRID) [PMID 26990986]; RBPMS (IntAct/BioGRID) [PMID 25416956]; RBX1 (IntAct/DIP/BioGRID) [PMID 20223979, 23983124, 24292625, 26990986, 27029275, 30042095 and 3 more]; RIOK1 (BioGRID) [PMID 26990986]; RPL26 (BioGRID) [PMID 26990986]; RPL26L1 (BioGRID) [PMID 26990986]; RPL27 (BioGRID) [PMID 26990986]; RPL35 (BioGRID) [PMID 26990986]; RPS25 (BioGRID) [PMID 26990986].
CRBN interacts with RPS27A (DIP) [PMID 24292623, 25043012]; RPS3A (BioGRID) [PMID 26990986]; RPS8 (BioGRID) [PMID 26990986]; RPSA (BioGRID) [PMID 26990986]; RPSA2 (BioGRID) [PMID 26990986]; RPSAP15 (BioGRID) [PMID 26990986]; RTCB (BioGRID) [PMID 26990986]; RUVBL1 (BioGRID) [PMID 26990986]; RUVBL2 (BioGRID) [PMID 26990986]; S100A4 (BioGRID) [PMID 33961781]; SALL1 (BioGRID) [PMID 30385546]; SALL3 (BioGRID) [PMID 30385546]; SALL4 (BioGRID) [PMID 30190590, 30385546, 32251415, 32391793, 32929090, 33470442 and 1 more]; SAMD1 (BioGRID) [PMID 24292625]; SF3A3 (BioGRID) [PMID 26990986]; SH3BP1 (BioGRID) [PMID 24292625]; SKP1 (BioGRID) [PMID 29370161]; SLC16A1 (BioGRID) [PMID 27294876]; SLC3A2 (BioGRID) [PMID 33571422]; SNRPB (BioGRID) [PMID 26990986]; SNRPD1 (BioGRID) [PMID 26990986]; SNRPD3 (BioGRID) [PMID 26990986]; SNRPF (BioGRID) [PMID 26990986]; SNRPN (BioGRID) [PMID 26990986]; SPIN1 (BioGRID) [PMID 26990986].
CRBN interacts with SPINDOC (BioGRID) [PMID 26990986]; SPRYD4 (BioGRID) [PMID 24292625]; SQSTM1 (BioGRID) [PMID 29272390]; SRSF11 (BioGRID) [PMID 26990986]; SRSF3 (BioGRID) [PMID 26990986]; STK38 (BioGRID) [PMID 26990986]; SUV39H1 (IntAct/BioGRID) [PMID 23455924]; TAF1 (BIND) [PMID 12808131]; TCP1 (BioGRID) [PMID 26990986]; TGIF2LY (IntAct/BioGRID) [PMID 28514442, 33961781]; TMEM263 (BioGRID) [PMID 26990986]; TNIK (IntAct) [PMID 31413325]; TP53 (BioGRID) [PMID 30683842]; TP63 (BioGRID) [PMID 31591562]; TRAF6 (BioGRID) [PMID 27468689]; TRIM21 (BioGRID) [PMID 26990986]; TXN (BioGRID) [PMID 26990986]; U2AF2 (BioGRID) [PMID 26990986]; UBA52 (DIP) [PMID 24292623, 25043012]; UBB (DIP) [PMID 24292623, 25043012]; UBC (IntAct/DIP) [PMID 24292623, 25043012]; UBE2D1 (BioGRID) [PMID 26909574, 33470442, 34027417, 34489457]; UBE2D3 (BioGRID) [PMID 34489457]; UBE2G1 (BioGRID) [PMID 34489457]; UBE2M (BioGRID) [PMID 28581483].
CRBN interacts with VCP (BioGRID) [PMID 26990986]; WDR77 (BioGRID) [PMID 26990986]; WIZ (BioGRID) [PMID 30385546]; XRCC1 (BioGRID) [PMID 24292625]; ZBTB16 (BioGRID) [PMID 33470442]; ZBTB7A (BioGRID) [PMID 30385546]; ZBTB7B (BioGRID) [PMID 30385546]; ZFP91 (BioGRID) [PMID 28530236, 30190590, 30385546]; ZMYM2 (BioGRID) [PMID 34027417]; ZNF692 (BioGRID) [PMID 30385546].
CRBN is in a complex with CUL4A (IntAct/CORUM) [PMID 14681455, 20223979, 25108355, 34553266, 35101445]; CUL4B (IntAct) [PMID 14681455, 25108355, 34553266]; DDB1 (IntAct/CORUM) [PMID 14681455, 20223979, 25108355, 34553266, 35101445]; RBX1 (IntAct/CORUM) [PMID 14681455, 20223979, 25108355, 34553266, 35101445].